microRNA set: HIST1H3A
Species: Homo sapiens
Database: miEAA, NPInter mature

microRNAs (2):
- hsa-miR-1229-3p
- hsa-miR-3909
